PDPN (Homo sapiens): relations recorded in MSigDB transcription factor motif sets

PDPN has its expression controlled by GATA1; HNF1A; LEF1.